Organism: Homo sapiens
Source: Enrichr library PheWeb 2019
Set type: genes mapped to variants associated with a trait
Resource: http://pheweb.sph.umich.edu/

Genes (35):
- RP11-10A14.4
- SLC19A2 (solute carrier family 19 member 2)
- FIRRM (FIGNL1 interacting regulator of recombination and mitosis)
- CCDC181 (coiled-coil domain containing 181)
- RPTOR (regulatory associated protein of MTOR complex 1)
- HAPSTR1 (HUWE1 associated protein modifying stress responses)
- FAM174A (family with sequence similarity 174 member A)
- SLC38A8 (solute carrier family 38 member 8)
- DPT (dermatopontin)
- CENPW (centromere protein W)
- APOL3 (apolipoprotein L3)
- LAIR2 (leukocyte associated immunoglobulin like receptor 2)
- SLC17A5 (solute carrier family 17 member 5)
- MEI4 (meiotic double-stranded break formation protein 4)
- CD180 (CD180 molecule)
- NME7 (NME/NM23 family member 7)
- PRMT6 (protein arginine methyltransferase 6)
- DOK7 (docking protein 7)
- GORAB (golgin, RAB6 interacting)
- BBX (BBX high mobility group box domain containing)
- ATP1B1 (ATPase Na+/K+ transporting subunit beta 1)
- FRMPD3 (FERM and PDZ domain containing 3)
- ACTRT1 (actin related protein T1)
- SELP (selectin P)
- HELT (helt bHLH transcription factor)
- NTMT2 (N-terminal Xaa-Pro-Lys N-methyltransferase 2)
- SPAG16 (sperm associated antigen 16)
- AC026703.1
- PRKG1 (protein kinase cGMP-dependent 1)
- BLZF1 (basic leucine zipper nuclear factor 1)
- TBC1D8B (TBC1 domain family member 8B)
- MAML3 (mastermind like transcriptional coactivator 3)
- F5 (coagulation factor V)
- CLEC3A (C-type lectin domain family 3 member A)
- SELE (selectin E)

Gene list: Primary hypercoagulable state
